Brd2 (bromodomain containing 2) (part 3 of 4)
Mus musculus, TFLink, small- and large-scale evidence

Targets, continued:
Mmp23 Mmp25 Mmp27 Mmp28 Mmp9 Mms19 Mms22l Mmut Mn1 Mnat1 Mnd1 Mnmip1 Mns1 Mnt Mnx1 Moap1 Mob1a Mob1b Mob2 Mob3a Mob3b Mob3c Mob4 Mobp Mocos
Mocs1 Mocs2 Mocs3 Mogat1 Mogs Mon1a Mon1b Mon2 Morc1 Morc2a Morc2b Morc3 Morc4 Morf4l1 Morf4l2 Morn1 Morn2 Morn5 Mosmo Mospd1 Mospd2 Mospd3 Mov10 Mov10l1 Moxd1
Mpc1 Mpc2 Mpdu1 Mpdz Mpg Mphosph10 Mphosph6 Mphosph8 Mphosph9 Mpi Mplkip Mpnd Mpo Mpp1 Mpp2 Mpp4 Mpp7 Mppe1 Mpped1 Mpped2 Mprip Mpst Mpv17 Mpv17l Mpv17l2
Mpz Mpzl1 Mpzl2 Mpzl3 Mrap Mrap2 Mras Mrc2 Mre11a Mrfap1 Mrgbp Mrgpre Mri1 Mrm1 Mrm2 Mrm3 Mrnip Mro Mroh1 Mroh2a Mroh5 Mroh6 Mroh7 Mroh8 Mrpl1
Mrpl10 Mrpl11 Mrpl12 Mrpl13 Mrpl14 Mrpl15 Mrpl16 Mrpl17 Mrpl18 Mrpl19 Mrpl2 Mrpl20 Mrpl21 Mrpl22 Mrpl23 Mrpl24 Mrpl27 Mrpl28 Mrpl3 Mrpl30 Mrpl32 Mrpl33 Mrpl34 Mrpl35 Mrpl36
Mrpl37 Mrpl38 Mrpl39 Mrpl4 Mrpl40 Mrpl41 Mrpl42 Mrpl43 Mrpl44 Mrpl45 Mrpl46 Mrpl47 Mrpl48 Mrpl49 Mrpl50 Mrpl51 Mrpl52 Mrpl53 Mrpl54 Mrpl55 Mrpl57 Mrpl58 Mrpl9 Mrps10 Mrps11
Mrps12 Mrps14 Mrps15 Mrps16 Mrps17 Mrps18a Mrps18b Mrps18c Mrps2 Mrps21 Mrps22 Mrps23 Mrps24 Mrps25 Mrps26 Mrps27 Mrps28 Mrps31 Mrps33 Mrps34 Mrps35 Mrps5 Mrps6 Mrps7 Mrps9
Mrrf Mrs2 Mrtfa Mrtfb Mrto4 Ms4a6b Ms4a6d Msantd2 Msantd3 Msc Msh2 Msh3 Msh4 Msh5 Msh6 Msi1 Msi2 Msl1 Msl2 Msl3 Msl3l2 Msmo1 Msn Msrb1 Msrb2
Msrb3 Mst1 Msto1 Mt-Cyb Mt1 Mt2 Mt4 Mta1 Mta2 Mta3 Mtap Mtarc2 Mtbp Mtch1 Mtch2 Mtcl1 Mtcl2 Mtcl3 Mtco1 Mtco2 Mtcp1 Mtdh Mterf1a Mterf1b Mterf2
Mterf3 Mterf4 Mtf1 Mtf2 Mtfmt Mtfp1 Mtfr1 Mtfr1l Mtfr2 Mtg1 Mtg2 Mthfd1 Mthfd1l Mthfd2l Mthfr Mthfs Mthfsd Mtif2 Mtif3 Mtln Mtmr1 Mtmr10 Mtmr11 Mtmr12 Mtmr14
Mtmr2 Mtmr3 Mtmr4 Mtmr6 Mtmr7 Mtmr9 Mtnap1 Mtnd1 Mtnd2 Mtnd5 Mtnd6 Mtnr1a Mto1 Mtor Mtpap Mtpn Mtr Mtres1 Mtrex Mtrf1 Mtrf1l Mtrr Mtss1 Mtss2 Mttp
Mturn Mtus1 Mtus2 Mtx1 Mtx2 Mtx3 Muc1 Mul1 Mus81 Mutyh Mvb12a Mvb12b Mvd Mvk Mvp Mx2 Mxd1 Mxd3 Mxd4 Mxi1 Mxra7 Mxra8 Myadm Myadml2 Myb
Mybbp1a Mybl2 Mybpc2 Myc Mycbp Mycbp2 Mycbpap Mycl Mycn Myd88 Mydgf Myef2 Myg1 Myh10 Myh14 Myh9 Myl12a Myl12b Myl3 Myl4 Myl6 Myl6b Myl9 Mylip Mylk
Mylk3 Mylpf Mymx Mynn Myo10 Myo15a Myo15b Myo18a Myo19 Myo1b Myo1c Myo1d Myo1e Myo1f Myo1g Myo1h Myo3b Myo5a Myo5b Myo5c Myo6 Myo7a Myo9a Myo9b Myocd
Myof Myog Myom1 Myorg Mypn Mypop Myrf Myrip Mysm1 Myt1 Myt1l Myzap Mzf1 Mzt1 Mzt2 N4bp1 N4bp2 N4bp2l1 N4bp2l2 N4bp3 Naa10 Naa12 Naa15 Naa16 Naa20
Naa25 Naa30 Naa35 Naa38 Naa40 Naa50 Naa60 Naaa Naalad2 Naaladl1 Nab1 Nab2 Nabp1 Nabp2 Naca Nacad Nacc1 Nacc2 Nadk Nadk2 Nadsyn1 Nae1 Naf1 Naga Nagk
Naglu Nagpa Naip2 Naip6 Nalcn Nalf1 Nampt Nanog Nanos1 Nanp Nans Nap1l1 Nap1l4 Nap1l5 Napa Napb Napepld Napg Naprt Napsa Narf Nars1 Nars2 Nasp Nat10
Nat2 Nat3 Nat8f1 Nat8f4 Nat8l Nat9 Natd1 Nav1 Nav2 Nav3 Naxd Naxe Nbas Nbdy Nbea Nbeal1 Nbeal2 Nbn Nbr1 Ncald Ncam1 Ncam2 Ncapd2 Ncapg Ncapg2
Ncaph Ncaph2 Ncbp1 Ncbp2 Ncbp2as2 Ncbp3 Nccrp1 Ncdn Nceh1 Ncf1 Ncf2 Ncf4 Nck1 Nck2 Nckap1 Nckap1l Nckap5 Nckap5l Nckipsd Ncln Ncmap Ncoa1 Ncoa2 Ncoa4 Ncoa5
Ncoa6 Ncoa7 Ncor2 Ncs1 Ncstn Ndc1 Ndc80 Nde1 Ndel1 Ndfip1 Ndfip2 Ndn Ndor1 Ndrg1 Ndrg2 Ndrg3 Ndst1 Ndst3 Ndufa1 Ndufa10 Ndufa11 Ndufa12 Ndufa13 Ndufa2 Ndufa3
Ndufa5 Ndufa6 Ndufa7 Ndufa9 Ndufab1 Ndufaf1 Ndufaf2 Ndufaf3 Ndufaf4 Ndufaf5 Ndufaf6 Ndufaf7 Ndufaf8 Ndufb10 Ndufb11 Ndufb2 Ndufb3 Ndufb4 Ndufb5 Ndufb6 Ndufb7 Ndufb8 Ndufb9 Ndufc1 Ndufc2
Ndufs1 Ndufs2 Ndufs3 Ndufs5 Ndufs6 Ndufs7 Ndufs8 Ndufv1 Ndufv2 Ndufv3 Neb Necab2 Necab3 Necap1 Necap2 Nectin1 Nectin2 Nectin3 Nectin4 Nedd1 Nedd4 Nedd4l Nedd8 Nedd9 Nefm
Negr1 Neil1 Neil2 Neil3 Nek1 Nek11 Nek2 Nek3 Nek4 Nek5 Nek6 Nek7 Nek8 Nek9 Nelfa Nelfb Nelfcd Nelfe Nell1 Nemf Nemp1 Nemp2 Nenf Nepn Nes
Neu1 Neu2 Neu3 Neurl1a Neurl1b Neurl2 Neurl3 Neurl4 Neurod6 Neurog1 Nexn Nf1 Nf2 Nfam1 Nfasc Nfat5 Nfatc2 Nfatc2ip Nfatc3 Nfe2l1 Nfe2l2 Nfia Nfib Nfic Nfil3
Nfix Nfkb1 Nfkb2 Nfkbia Nfkbib Nfkbid Nfkbie Nfkbil1 Nfkbiz Nfrkb Nfs1 Nfu1 Nfx1 Nfxl1 Nfya Nfyb Nfyc Ngb Ngdn Ngly1 Ngrn Nhej1 Nherf1 Nherf2 Nhlrc1
Nhlrc2 Nhlrc3 Nhp2 Nhs Nhsl1 Niban1 Niban2 Niban3 Nicn1 Nicol1 Nid2 Nif3l1 Nifk Nim1k Nin Ninj1 Ninj2 Ninl Nip7 Nipa2 Nipal2 Nipal3 Nipal4 Nipbl Nipsnap1
Nipsnap2 Nipsnap3a Nipsnap3b Nisch Nit1 Nit2 Nkain2 Nkain3 Nkap Nkapd1 Nkapl Nkd1 Nkd2 Nkiras1 Nkiras2 Nkpd1 Nkrf Nktr Nkx2-9 Nkx3-1 Nle1 Nlgn1 Nlgn2 Nlk Nln
Nlrc3 Nlrp10 Nlrp1a Nlrp4a Nlrp4f Nlrx1 Nmb Nmbr Nmd3 Nme1 Nme2 Nme3 Nme5 Nme6 Nme7 Nme9 Nmi Nmnat1 Nmnat2 Nmnat3 Nmral1 Nmrk1 Nmt1 Nmt2 Nmu
Nnat Nnmt Nnt Noa1 Noazfp Nob1 Nobox Noc2l Noc3l Noc4l Noct Nod1 Nod2 Nodal Nog Nol10 Nol11 Nol12 Nol3 Nol4 Nol4l Nol6 Nol8 Nol9 Nolc1
Nom1 Nomo1 Nono Nop10 Nop14 Nop16 Nop2 Nop53 Nop56 Nop58 Nop9 Nopchap1 Nos1ap Nos2 Nos3 Nosip Notch1 Notch3 Notch4 Notum Nova1 Nova2 Nox4 Noxa1 Noxo1
Npas1 Npas2 Npat Npc1 Npc2 Npcd Npdc1 Npepl1 Npepps Npff Npffr2 Nphp1 Nphp3 Nphp4 Nphs2 Npl Nploc4 Npm1 Npm3 Npnt Nppb Nppc Npr1 Npr2 Npr3
Nprl2 Nprl3 Nptn Nptx1 Nptx2 Nptxr Npw Npy Npy1r Npy5r Nqo1 Nqo2 Nr0b1 Nr1d2 Nr1h2 Nr1h3 Nr1h5 Nr2c1 Nr2c2 Nr2c2ap Nr2e1 Nr2e3 Nr2f1 Nr2f2 Nr2f6
Nr3c2 Nr4a1 Nr4a2 Nr4a3 Nr5a2 Nr6a1 Nradd Nrarp Nras Nrbf2 Nrbp1 Nrdc Nrde2 Nrep Nrf1 Nrg1 Nrg2 Nrg4 Nrgn Nrip1 Nrip3 Nrm Nrn1 Nrn1l Nrp1
Nrp2 Nrros Nrsn1 Nrtn Nrxn1 Nrxn2 Nrxn3 Nsa2 Nsd1 Nsd2 Nsd3 Nsdhl Nsf Nsfl1c Nsg1 Nsg2 Nsl1 Nsmaf Nsmce1 Nsmce2 Nsmce3 Nsmce4a Nsmf Nsrp1 Nsun2
Nsun3 Nsun4 Nsun5 Nsun6 Nsun7 Nt5c Nt5c1a Nt5c2 Nt5c3 Nt5c3b Nt5dc1 Nt5dc3 Nt5e Nt5m Ntan1 Ntaq1 Ntf3 Ntf5 Nthl1 Ntm Ntmt1 Ntn1 Ntn3 Ntn4 Ntn5
Ntng2 Ntpcr Ntrk1 Ntrk2 Ntrk3 Ntsr1 Nuak1 Nuak2 Nub1 Nubp1 Nubp2 Nubpl Nucb1 Nucb2 Nucks1 Nucleolin Nudc Nudcd1 Nudcd2 Nudcd3 Nudt1 Nudt12 Nudt13 Nudt14 Nudt16
Nudt16l1 Nudt17 Nudt18 Nudt19 Nudt2 Nudt21 Nudt22 Nudt3 Nudt4 Nudt5 Nudt6 Nudt7 Nudt8 Nudt9 Nuf2 Nufip1 Nufip2 Nuggc Numa1 Numb Numbl Nup107 Nup133 Nup153 Nup155
Nup160 Nup188 Nup205 Nup210 Nup214 Nup35 Nup37 Nup42 Nup43 Nup50 Nup54 Nup58 Nup62cl Nup85 Nup88 Nup93 Nupr1 Nupr2 Nus1 Nusap1 Nutf2 Nvl Nwd1 Nxf1 Nxf2
Nxn Nxnl1 Nxnl2 Nxpe3 Nxph1 Nxph2 Nxph3 Nxt1 Nxt2 Nyap1 Nynrin Oacyl Oaf Oard1 Oas1a Oas1b Oas1c Oas3 Oasl1 Oat Oaz1 Oaz2 Obi1 Obsl1 Ocel1
Ociad1 Ocln Ocrl Odad1 Odad3 Odad4 Odam Odc1 Odf2 Odf2l Odr4 Ofd1 Oga Ogdh Ogfod1 Ogfod2 Ogfod3 Ogfr Ogfrl1 Ogg1 Ogt Oip5 Ola1 Olfm1 Olfm2
Olfml2a Olfml2b Olfml3 Olig1 Olig2 Olr1 Oma1 Onecut1 Opa1 Opa3 Ophn1 Oplah Oprd1 Oprk1 Oprl1 Optc Optn Or10h5 Or11j4 Or13c25 Or14a256 Or14c45 Or1ab2 Or1m1 Or1n2
Or2ag20 Or2b28 Or2l5 Or4c120 Or4c35 Or4d2 Or4k42 Or4x6 Or52b3 Or5ak22 Or5b118 Or8g2b Or8h9 Or8k18 Orai1 Orai2 Orai3 Orc1 Orc2 Orc3 Orc4 Orc5 Orc6 Ormdl1 Ormdl2
Ormdl3 Os9 Osbp Osbp2 Osbpl10 Osbpl11 Osbpl1a Osbpl2 Osbpl3 Osbpl5 Osbpl6 Osbpl7 Osbpl8 Osbpl9 Oscar Oscp1 Oser1 Osgep Osgepl1 Osgin1 Osgin2 Osm Osmr Osr2 Ost4
Ostc Ostf1 Ostm1 Otoa Otogl Otop1 Otop2 Otos Otp Otub1 Otub2 Otud1 Otud3 Otud4 Otud5 Otud6a Otud6b Otud7a Otud7b Otulin Otulinl Ovca2 Oxa1l Oxct1 Oxct2a
Oxct2b Oxgr1 Oxld1 Oxnad1 Oxr1 Oxsm Oxsr1 P2rx1 P2rx2 P2rx3 P2rx4 P2rx5 P2rx6 P2rx7 P2ry1 P2ry10 P2ry10b P2ry12 P2ry2 P2ry6 P3h1 P3h3 P3h4 P4ha1 P4ha2
P4ha3 P4hb P4htm Pa2g4 Pabir1 Pabir2 Pabpc1 Pabpc1l Pabpc4 Pabpc6 Pabpn1 Pacc1 Pacrg Pacrgl Pacs1 Pacs2 Pacsin1 Pacsin2 Pacsin3 Padi2 Padi4 Paf1 Pafah1b1 Pafah1b2 Pafah1b3
Pafah2 Pag1 Pagr1a Pagr1b Paics Paip1 Paip2 Paip2b Pak1 Pak1ip1 Pak2 Pak3 Pak4 Pak5 Pak6 Pakap Palb2 Palld Palm Palm3 Pals1 Pals2 Pam Pam16 Pamr1
Pan2 Pan3 Pank1 Pank2 Pank3 Pank4 Panx1 Panx2 Panx3 Paox Papln Papola Papolb Papolg Papss1 Paqr3 Paqr4 Paqr5 Paqr6 Paqr7 Paqr8 Pard3 Pard3b Pard6a Pard6b
Pard6g Parg Park7 Parl Parm1 Parn Parp10 Parp11 Parp12 Parp14 Parp16 Parp2 Parp3 Parp4 Parp6 Parp8 Parp9 Parpbp Pars2 Parvb Parvg Pask Pate2 Patj Patl1
Patl2 Patz1 Pawr Pax3 Pax5 Pax6 Pax8 Pax9 Paxbp1 Paxip1 Paxx Pbdc1 Pbk Pbld1 Pbld2 Pbrm1 Pbx1 Pbx2 Pbx3 Pbx4 Pbxip1 Pcbd1 Pcbd2 Pcbp1 Pcbp2
Pcbp3 Pcbp4 Pcca Pccb Pcdh1 Pcdh12 Pcdh15 Pcdh17 Pcdh18 Pcdh19 Pcdh9 Pcdha1 Pcdha10 Pcdha11 Pcdha12 Pcdha2 Pcdha4 Pcdha5 Pcdha6 Pcdha7 Pcdha9 Pcdhac1 Pcdhac2 Pcdhb10 Pcdhb11
Pcdhb12 Pcdhb14 Pcdhb15 Pcdhb16 Pcdhb17 Pcdhb18 Pcdhb19 Pcdhb2 Pcdhb20 Pcdhb21 Pcdhb22 Pcdhb3 Pcdhb4 Pcdhb6 Pcdhb7 Pcdhb8 Pcdhga1 Pcdhga10 Pcdhga11 Pcdhga12 Pcdhga2 Pcdhga3 Pcdhga4 Pcdhga5 Pcdhga7
Pcdhga8 Pcdhga9 Pcdhgb1 Pcdhgb2 Pcdhgb4 Pcdhgb5 Pcdhgb6 Pcdhgb7 Pcdhgc3 Pcdhgc4 Pced1a Pced1b Pcf11 Pcgf1 Pcgf2 Pcgf3 Pcgf5 Pcgf6 Pcid2 Pcif1 Pck2 Pclaf Pclo Pcm1 Pcmt1
Pcmtd1 Pcmtd2 Pcna Pcnp Pcnt Pcnx1 Pcnx3 Pcnx4 Pcolce Pcp4 Pcp4l1 Pcsk2 Pcsk4 Pcsk6 Pcsk7 Pcx Pcyox1 Pcyox1l Pcyt1a Pcyt1b Pcyt2 Pdap1 Pdcd1 Pdcd10 Pdcd11
Pdcd2 Pdcd2l Pdcd4 Pdcd5 Pdcd6 Pdcd6ip Pdcd7 Pdcl Pdcl2 Pdcl3 Pde10a Pde11a Pde12 Pde1b Pde1c Pde3b Pde4a Pde4b Pde4c Pde4d Pde4dip Pde5a Pde6d Pde7a Pde7b
Pde8a Pde8b Pde9a Pdf Pdgfa Pdgfb Pdgfc Pdgfd Pdgfra Pdgfrb Pdgfrl Pdha1 Pdhb Pdhx Pdia3 Pdia4 Pdia5 Pdia6 Pdik1l Pdk1 Pdk2 Pdk3 Pdk4 Pdlim1 Pdlim2
Pdlim3 Pdlim5 Pdlim7 Pdp1 Pdp2 Pdpk1 Pdpn Pdpr Pdrg1 Pds5a Pds5b Pdss1 Pdss2 Pdx1 Pdxdc1 Pdxk Pdxp Pdyn Pdzd11 Pdzd2 Pdzd4 Pdzd7 Pdzd8 Pdzd9 Pdzrn3
Pea15a Peak1 Pear1 Pebp1 Pecam1 Pecr Peds1 Pef1 Peg10 Peg12 Peli1 Peli3 Pelo Pelp1 Pemt Penk Pepd Pepf Per1 Per2 Per3 Pes1 Pet100 Pet117 Pex1
Pex10 Pex11a Pex11b Pex11g Pex12 Pex13 Pex14 Pex16 Pex19 Pex26 Pex3 Pex5 Pex5l Pex6 Pex7 Pfas Pfdn1 Pfdn2 Pfdn4 Pfdn5 Pfdn6 Pfkfb1 Pfkfb2 Pfkfb3 Pfkfb4
Pfkl Pfkm Pfkp Pfn1 Pfn2 Pfn3 Pfn4 Pgam1 Pgam5 Pgap1 Pgap2 Pgap3 Pgap4 Pgap6 Pgbd1 Pgbd5 Pgd Pgf Pgghg Pggt1b Pgk1 Pgls Pglyrp1 Pglyrp4 Pgm1
Pgm2 Pgm2l1 Pgm3 Pgm5 Pgp Pgpep1 Pgpep1l Pgr Pgr15l Pgrmc1 Pgrmc2 Pgs1 Phactr2 Phactr3 Phactr4 Phax Phb1 Phb2 Phc2 Phc3 Pheta1 Pheta2 Phf10 Phf11 Phf12
Phf13 Phf14 Phf19 Phf2 Phf20 Phf20l1 Phf21a Phf21b Phf23 Phf3 Phf5a Phf6 Phf7 Phf8 Phgdh Phip Phka1 Phka2 Phkb Phkg1 Phkg2 Phlda1 Phlda3 Phldb1 Phldb2
Phldb3 Phlpp1 Phlpp2 Phospho1 Phospho2 Phox2a Phpt1 Phrf1 Phtf1 Phtf2 Phxr2 Phyh Phyhd1 Phyhip Phyhipl Phykpl Pi16 Pi4k2a Pi4ka Pi4kb Pianp Pias1 Pias2 Pias3 Pias4
Picalm Pick1 Pid1 Pidd1 Pierce2 Piezo1 Pif1 Piga Pigb Pigc Pigf Pigg Pigh Pigk Pigl Pigm Pign Pigo Pigp Pigq Pigr Pigs Pigt Pigu Pigv
Pigw Pigx Pigyl Pigz Pih1d1 Pih1d2 Pik3ap1 Pik3c2a Pik3c2b Pik3c3 Pik3ca Pik3cb Pik3cd Pik3cg Pik3ip1 Pik3r1 Pik3r2 Pik3r3 Pik3r4 Pik3r5 Pikfyve Pim2 Pim3 Pimreg Pin1
Pin1rt1 Pin4 Pink1 Pinlyp Pinx1 Pip4k2a Pip4k2b Pip4k2c Pip4p1 Pip4p2 Pip5k1a Pip5k1b Pip5k1c Pip5kl1 Pipox Pir Pisd Pithd1 Pitpna Pitpnb Pitpnc1 Pitpnm1 Pitpnm2 Pitpnm3 Pitrm1
Pitx2 Pitx3 Piwil2 Pja1 Pja2 Pjvk Pkd1 Pkd1l3 Pkd2 Pkd2l2 Pkdcc Pkdrej Pkia Pkig Pklr Pkm Pkmyt1 Pkn1 Pkn2 Pkn3 Pknox1 Pknox2 Pkp2 Pkp3 Pkp4
Pla2g10 Pla2g12a Pla2g15 Pla2g1b Pla2g2c Pla2g4a Pla2g4b Pla2g4e Pla2g5 Pla2g6 Pla2g7 Pla2r1 Plaa Plaat1 Plaat3 Plaat5 Plag1 Plagl1 Plagl2 Plat Plau Plaur Plb1 Plbd1 Plbd2
Plcb1 Plcb2 Plcb3 Plcb4 Plcd1 Plcd3 Plce1 Plcg1 Plcg2 Plch1 Plch2 Plcl2 Plcxd1 Plcxd2 Pld1 Pld2 Pld3 Pld4 Pld6 Plec Plek Plek2 Plekha1 Plekha2 Plekha3
Plekha4 Plekha5 Plekha6 Plekha7 Plekhb1 Plekhb2 Plekhd1 Plekhf1 Plekhf2 Plekhg2 Plekhg3 Plekhg4 Plekhg5 Plekhh1 Plekhh2 Plekhh3 Plekhj1 Plekhm1 Plekhm2 Plekhm3 Plekho1 Plekho2 Plg Plgrkt Plin2
Plin3 Plin4 Plin5 Plk1 Plk2 Plk3 Plk4 Plk5 Pllp Plod1 Plod2 Plod3 Plp2 Plpbp Plpp1 Plpp2 Plpp3 Plpp5 Plpp6 Plpp7 Plppr1 Plppr2 Plppr3 Plrg1 Pls3
Plscr1 Plscr3 Pltp Plvap Plxdc2 Plxna2 Plxna3 Plxna4 Plxnb1 Plxnb3 Plxnc1 Plxnd1 Pm20d1 Pm20d2 Pmaip1 Pmel Pmepa1 Pmf1 Pml Pmm1 Pmm2 Pmpca Pmpcb Pms1 Pms2
Pmvk Pnck Pnisr Pnkd Pnkp Pnldc1 Pnma3 Pnmt Pnn Pno1 Pnp Pnpla2 Pnpla3 Pnpla6 Pnpla7 Pnpla8 Pnpo Pnpt1 Pnrc1 Pnrc2 Poc1a Poc1b Poc5 Podn Podnl1
Podxl2 Pofut1 Pofut2 Pogk Poglut1 Poglut2 Poglut3 Pogz Pola1 Pola2 Polb Pold1 Pold2 Pold3 Pold4 Poldip2 Poldip3 Pole Pole2 Pole3 Pole4 Polg Polg2 Polh Poli
Polk Poll Polm Poln Polq Polr1a Polr1b Polr1c Polr1d Polr1e Polr1f Polr1g Polr1h Polr1has Polr2a Polr2b Polr2c Polr2d Polr2e Polr2g Polr2h Polr2i Polr2j Polr2k Polr2l
Polr2m Polr3a Polr3b Polr3c Polr3d Polr3e Polr3f Polr3g Polr3gl Polr3h Polr3k Polrmt Pom121 Pom121l2 Pomgnt1 Pomk Pomp Pomt1 Pomt2 Pon2 Pon3 Pop1 Pop4 Pop5 Pop7
Popdc1 Por Porcn Pot1a Potefam1 Pou1f1 Pou2af3 Pou2f1 Pou2f2 Pou3f4 Pou4f1 Pou4f3 Pou5f1 Pou6f1 Pou6f2 Ppa1 Ppa2 Ppan Ppard Ppat Ppcs Ppdpf Ppfia1 Ppfia2 Ppfia3
Ppfibp1 Ppfibp2 Pphln1 Ppia Ppib Ppic Ppid Ppie Ppif Ppig Ppih Ppil1 Ppil2 Ppil3 Ppil4 Ppil6 Ppip5k1 Ppip5k2 Ppl Ppm1a Ppm1b Ppm1d Ppm1e Ppm1f Ppm1g
Ppm1h Ppm1j Ppm1k Ppm1l Ppm1m Ppme1 Ppox Ppp1ca Ppp1cb Ppp1cc Ppp1r10 Ppp1r11 Ppp1r12a Ppp1r12b Ppp1r12c Ppp1r13b Ppp1r13l Ppp1r14a Ppp1r14b Ppp1r14c Ppp1r15a Ppp1r15b Ppp1r16a Ppp1r16b Ppp1r18
Ppp1r1a Ppp1r2 Ppp1r21 Ppp1r26 Ppp1r35 Ppp1r36 Ppp1r36dn Ppp1r37 Ppp1r3b Ppp1r3c Ppp1r3d Ppp1r3e Ppp1r3f Ppp1r42 Ppp1r7 Ppp1r8 Ppp1r9a Ppp1r9b Ppp2ca Ppp2cb Ppp2r1a Ppp2r1b Ppp2r2a Ppp2r2b Ppp2r2c
Ppp2r2d Ppp2r3c Ppp2r3d Ppp2r5a Ppp2r5b Ppp2r5c Ppp2r5d Ppp2r5e Ppp3ca Ppp3cb Ppp3cc Ppp3r1 Ppp4c Ppp4r1 Ppp4r2 Ppp4r3a Ppp4r3b Ppp4r4 Ppp5c Ppp6c Ppp6r1 Ppp6r3 Pprc1 Ppt1 Ppt2
Pptc7 Ppwd1 Pqbp1 Pradc1 Praf2 Prag1 Pram1 Pramel1 Pramel12 Pramel13 Pramel22 Prc1 Prcc Prcd Prcp Prdm1 Prdm10 Prdm11 Prdm15 Prdm16 Prdm2 Prdm4 Prdm5 Prdm6 Prdm9
Prdx1 Prdx2 Prdx3 Prdx4 Prdx5 Prdx6 Preb Prelid1 Prelid3a Prelid3b Prep Prepl Prex1 Prex2 Prf1 Prickle1 Prickle2 Prickle3 Prickle4 Prim2 Prima1 Primpol Prkaa1 Prkaa2 Prkab1
Prkab2 Prkaca Prkacb Prkag1 Prkag2 Prkag3 Prkar1a Prkar1b Prkar2a Prkar2b Prkca Prkcb Prkcd Prkce Prkcg Prkch Prkci Prkcq Prkcsh Prkcz Prkd2 Prkd3 Prkdc Prkg1 Prkg2
Prkn Prkra Prkrip1 Prkx Prlr Prmt2 Prmt3 Prmt5 Prmt6 Prmt7 Prmt8 Prmt9 Prn Prnd Prnp Prob1 Proc Proca1 Procr Prodh Prodh2 Prok1 Prok2 Prokr2 Prom2
Prop1 Prorp Prorsd1 Pros1 Proser1 Proser3 Prpf18 Prpf19 Prpf3 Prpf31 Prpf38a Prpf38b Prpf39 Prpf4 Prpf40a Prpf40b Prpf4b Prpf6 Prpf8 Prph2 Prps1 Prps1l3 Prpsap1 Prpsap2 Prr11
Prr12 Prr13 Prr14 Prr14l Prr15l Prr16 Prr19 Prr23a1 Prr23a2 Prr23a3 Prr29 Prr3 Prr36 Prr5 Prr5l Prrc1 Prrc2a Prrc2b Prrc2c Prrg1 Prrg2 Prrg3 Prrg4 Prrt1 Prrt1b
Prrt2 Prrt3 Prrt4 Prrx2 Prss23 Prss27 Prss32 Prss34 Prss36 Prss40 Prss41 Prss42 Prss43 Prss44 Prss45 Prss46 Prss48 Prss50 Prss8 Prtn3 Prune1 Prune2 Prx Prxl2a Prxl2b
Psap Psat1 Psd3 Psd4 Psen1 Psen2 Psenen Psg16 Psip1 Pskh1 Psma1 Psma2 Psma3 Psma4 Psma5 Psma6 Psma7 Psma8 Psmb1 Psmb2 Psmb3 Psmb4 Psmb5 Psmb6 Psmb7
Psmb8 Psmb9 Psmc1 Psmc2 Psmc3 Psmc3ip Psmc4 Psmc5 Psmc6 Psmd1 Psmd10 Psmd11 Psmd12 Psmd13 Psmd14 Psmd2 Psmd3 Psmd4 Psmd5 Psmd6 Psmd7 Psmd8 Psmd9 Psme1 Psme2
Psme3 Psme3ip1 Psme4 Psmf1 Psmg1 Psmg2 Psmg3 Psmg4 Pspc1 Psph Psrc1 Pstk Pstpip1 Ptbp1 Ptbp2 Ptbp3 Ptcd1 Ptcd2 Ptcd3 Ptch1 Ptch2 Ptchd3 Ptcra Ptdss1 Ptdss2
Pten Pter Ptf1a Ptgdr Ptger3 Ptger4 Ptges Ptges2 Ptges3 Ptges3l Ptgfr Ptgfrn Ptgir Ptgis Ptgr1 Ptgr2 Ptgr3 Ptgs2 Pthlh Ptk2 Ptk2b Ptk7 Ptma Ptms Ptov1
Ptp4a1 Ptp4a2 Ptp4a3 Ptpa Ptpdc1 Ptpn1 Ptpn11 Ptpn12 Ptpn13 Ptpn14 Ptpn18 Ptpn2 Ptpn21 Ptpn22 Ptpn23 Ptpn3 Ptpn4 Ptpn5 Ptpn6 Ptpn7 Ptpn9 Ptpra Ptprc Ptprcap Ptprd
Ptpre Ptprf Ptprg Ptprj Ptprk Ptprm Ptprn Ptprn2 Ptprr Ptprs Ptpru Ptrh1 Ptrh2 Ptrhd1 Pts Pttg1 Pttg1ip Puf60 Pum1 Pum2 Pum3 Pura Purb Purg Pus1
Pus10 Pus3 Pus7 Pus7l Pusl1 Pvalb Pvr Pwp1 Pwp2 Pwwp2a Pwwp2b Pwwp3a Pwwp3b Pxdc1 Pxk Pxmp2 Pxmp4 Pxn Pxylp1 Pycard Pycr1 Pycr2 Pygb Pygl Pygm
Pygo2 Pym1 Pyroxd1 Pyroxd2 Pyurf Qars1 Qdpr Qki Qng1 Qpctl Qprt Qrfp Qrfprl Qrich1 Qrich2 Qrsl1 Qser1 Qsox1 Qsox2 Qtgal Qtman Qtrt1 Qtrt2 R3hcc1 R3hcc1l
R3hdm1 R3hdm2 R3hdm4 Rab10 Rab11a Rab11b Rab11fip1 Rab11fip2 Rab11fip3 Rab11fip4 Rab11fip5 Rab12 Rab13 Rab14 Rab15 Rab17 Rab18 Rab1a Rab1b Rab21 Rab22a Rab23 Rab24 Rab26 Rab27a
Rab28 Rab29 Rab2b Rab30 Rab32 Rab33b Rab34 Rab35 Rab36 Rab37 Rab38 Rab39a Rab39b Rab3a Rab3b Rab3d Rab3gap1 Rab3gap2 Rab3il1 Rab3ip Rab40c Rab43 Rab4a Rab4b Rab5a
Rab5b Rab5c Rab5if Rab6a Rab6b Rab7 Rab8a Rab8b Rab9 Rabep1 Rabep2 Rabepk Rabgap1 Rabgap1l Rabgef1 Rabggta Rabggtb Rabif Rabl2 Rabl3 Rabl6 Rac1 Rac2 Rac3 Racgap1
Rack1 Rad1 Rad17 Rad18 Rad21 Rad23a Rad23b Rad50 Rad51 Rad51ap1 Rad51ap2 Rad51b Rad51c Rad51d Rad52 Rad54b Rad54l Rad54l2 Rad9a Rad9b Radil Radx Rae1 Raet1e Raf1
Rai1 Rai14 Rala Ralb Ralbp1 Ralgapa2 Ralgapb Ralgds Ralgps1 Ralgps2 Raly Ramac Ramacl Ramp1 Ramp2 Ramp3 Ran Ranbp1 Ranbp10 Ranbp17 Ranbp2 Ranbp3 Ranbp6 Ranbp9 Rangap1
Rangrf Rap1a Rap1b Rap1gap Rap1gap2 Rap1gds1 Rap2a Rap2c Rapgef1 Rapgef2 Rapgef3 Rapgef4 Rapgef6 Rapgefl1 Raph1 Rapsn Rara Rarb Rarg Rarres1 Rars1 Rars2 Rasa1 Rasa2 Rasa3
Rasa4 Rasal1 Rasal2 Rasal3 Rasd1 Rasd2 Rasef Rasgef1a Rasgef1b Rasgrf2 Rasgrp1 Rasgrp2 Rasgrp3 Rasgrp4 Rasl10b Rasl11a Rasl11b Rasl2-9 Rassf1 Rassf10 Rassf2 Rassf3 Rassf4 Rassf5 Rassf6
Rassf7 Rassf8 Rassf9 Raver1 Raver2 Rb1 Rb1cc1 Rbak Rbbp4 Rbbp5 Rbbp6 Rbbp7 Rbbp8 Rbbp9 Rbck1 Rbfa Rbfox2 Rbfox3 Rbis Rbks Rbl1 Rbl2 Rbm10 Rbm12 Rbm12b1
Rbm12b2 Rbm14 Rbm15 Rbm15b Rbm17 Rbm18 Rbm19 Rbm20 Rbm22 Rbm25 Rbm26 Rbm27 Rbm28 Rbm3 Rbm33 Rbm34 Rbm38 Rbm39 Rbm4 Rbm42 Rbm43 Rbm44 Rbm45 Rbm46 Rbm47
Rbm48 Rbm4b Rbm5 Rbm6 Rbm7 Rbm8a Rbms1 Rbms2 Rbmx Rbmx2 Rbmxl1 Rbmxl2 Rbp4 Rbp7 Rbpj Rbpjl Rbpms Rbpms2 Rbsn Rbx1 Rc3h1 Rc3h2 Rcan1 Rcan2 Rcan3
Rcbtb1 Rcbtb2 Rcc1 Rcc1l Rcc2 Rccd1 Rce1 Rchy1 Rcl1 Rcn2 Rcn3 Rcor1 Rcor2 Rcor3 Rcsd1 Rdh10 Rdh11 Rdh12 Rdh13 Rdh14 Rdh5 Rdm1 Rdx Rec114 Rec8
Reck Recql Recql4 Recql5 Reep1 Reep3 Reep4 Reep5 Reep6 Rela Relb Relch Rell1 Rell2 Reln Relt Rem2 Renbp Repin1 Reps1 Reps2 Rer1 Rere Rerg Resf1
Rest Retreg1 Retreg2 Retreg3 Retsat Rev1 Rev3l Rex1bd Rexo1 Rexo2 Rexo4 Rexo5 Rfc1 Rfc2 Rfc3 Rfc4 Rfc5 Rfesd Rffl Rfk Rflnb Rfng Rfpl4b Rft1 Rftn1
Rfwd3 Rfx1 Rfx2 Rfx3 Rfx4 Rfx5 Rfx6 Rfx7 Rfx8 Rfxank Rfxap Rgcc Rgl1 Rgl2 Rgma Rgmb Rgp1 Rgs1 Rgs10 Rgs12 Rgs14 Rgs16 Rgs17 Rgs19 Rgs2
Rgs20 Rgs22 Rgs3 Rgs5 Rgs6 Rgs7 Rgs8 Rgs9 Rgs9bp Rhbdd1 Rhbdd2 Rhbdd3 Rhbdf1 Rhbdf2 Rhbdl2 Rhcg Rhd Rheb Rhebl1 Rhno1 Rhoa Rhob Rhobtb1 Rhobtb2 Rhobtb3
Rhoc Rhod Rhof Rhog Rhoh Rhoj Rhoq Rhot1 Rhot2 Rhou Rhpn1 Rhpn2 Ribc1 Ribc2 Ric1 Ric3 Ric8a Ric8b Rictor Rida Rif1 Rigi Riiad1 Rilpl1 Rilpl2
Rimkla Rimklb Rims2 Rims3 Rims4 Rin1 Rin2 Rin3 Ring1 Rinl Rint1 Riok1 Riok2 Riok3 Riox2 Ripk1 Ripk2 Ripk3 Ripk4 Ripor1 Ripor2 Ripor3 Ripply1 Ripply3 Rit1
Rita1 Rlf Rlim Rln3 Rmc1 Rmdn1 Rmdn2 Rmdn3 Rmi1 Rmi2 Rmnd1 Rmnd5a Rmnd5b Rmp64 Rnase4 Rnaseh1 Rnaseh2a Rnaseh2b Rnaseh2c Rnasek Rnasel Rnaset2a Rnaset2b Rnd1 Rnd2
Rnd3 Rnf10 Rnf103 Rnf11 Rnf111 Rnf112 Rnf113a1 Rnf113a2 Rnf114 Rnf115 Rnf121 Rnf122 Rnf123 Rnf125 Rnf126 Rnf128 Rnf13 Rnf130 Rnf135 Rnf138 Rnf139 Rnf14 Rnf141 Rnf144a Rnf144b
Rnf145 Rnf146 Rnf149 Rnf150 Rnf152 Rnf157 Rnf166 Rnf167 Rnf168 Rnf169 Rnf17 Rnf170 Rnf181 Rnf182 Rnf183 Rnf185 Rnf187 Rnf19a Rnf19b Rnf2 Rnf20 Rnf207 Rnf208 Rnf212 Rnf213
Rnf214 Rnf215 Rnf216 Rnf217 Rnf220 Rnf227 Rnf24 Rnf25 Rnf26 Rnf31 Rnf32 Rnf34 Rnf38 Rnf39 Rnf4 Rnf40 Rnf41 Rnf43 Rnf44 Rnf5 Rnf6 Rnf7 Rnf7l Rnf8 Rnft1
Rnft2 Rngtt Rnh1 Rnls Rnmt Rnpc3 Rnpep Rnpepl1 Rnps1 Ro60 Robo1 Robo2 Robo3 Rock1 Rock2 Rogdi Rom1 Romo1 Ropn1l Ror1 Ror2 Rora Rorb Rorc Rp2
Rp9 Rpa1 Rpa3 Rpain Rpap1 Rpap2 Rpap3 Rpe Rpf1 Rpf2 Rpgr Rpgrip1 Rpgrip1l Rph3al Rpia Rpl10 Rpl10a Rpl10l Rpl11 Rpl12 Rpl13 Rpl13a Rpl14 Rpl15 Rpl17
Rpl18 Rpl18a Rpl19 Rpl21 Rpl22 Rpl22l1 Rpl23 Rpl23a Rpl24 Rpl26 Rpl27 Rpl27a Rpl28 Rpl29 Rpl3 Rpl30 Rpl31 Rpl32 Rpl34 Rpl35 Rpl35a Rpl36 Rpl36a Rpl37 Rpl37a
Rpl38 Rpl39 Rpl39l Rpl4 Rpl41 Rpl5 Rpl6 Rpl7 Rpl7a Rpl7l1 Rpl8 Rpl9 Rplp0 Rplp1 Rplp2 Rpn1 Rpn2 Rpp14 Rpp21 Rpp25 Rpp25l Rpp30 Rpp38 Rpp40 Rprd1a
Rprd1b Rprd2 Rprm Rps10 Rps11 Rps12 Rps13 Rps14 Rps15 Rps15a Rps16 Rps17 Rps18 Rps19 Rps19bp1 Rps2 Rps20 Rps21 Rps23 Rps23rg1 Rps24 Rps25 Rps26 Rps27 Rps27a
Rps27l Rps28 Rps29 Rps3 Rps3a1 Rps4x Rps5 Rps6 Rps6ka1 Rps6ka2 Rps6ka3 Rps6ka4 Rps6ka5 Rps6ka6 Rps6kb1 Rps6kb2 Rps6kc1 Rps6kl1 Rps7 Rps8 Rps9 Rpsa Rptor Rpusd1 Rpusd2
Rpusd3 Rpusd4 Rrad Rraga Rragc Rragd Rras Rras2 Rreb1 Rrh Rrm1 Rrm2 Rrm2b Rrn3 Rrp1 Rrp12 Rrp15 Rrp1b Rrp36 Rrp7a Rrp8 Rrp9 Rrs1 Rsad1 Rsad2
Rsbn1 Rsbn1l Rsf1 Rsl1 Rsl1d1 Rsl24d1 Rslcan18 Rsph10b Rsph3a Rsph3b Rsph4a Rsph6a Rsph9 Rspo1 Rspry1 Rsrc1 Rsrc2 Rsrp1 Rsu1 Rtca Rtcb Rtel1 Rtf1 Rtf2 Rtkn
Rtkn2 Rtl8b Rtl8c Rtl9 Rtn1 Rtn2 Rtn3 Rtn4 Rtn4ip1 Rtn4r Rtn4rl1 Rtn4rl2 Rtraf Rttn Rubcn Rubcnl Rufy1 Rufy2 Rufy3 Rufy4 Rundc1 Rundc3a Runx1t1 Runx2 Runx3
Rusc1 Rusc2 Rusf1 Ruvbl1 Ruvbl2 Rwdd1 Rwdd2a Rwdd2b Rwdd3 Rwdd4a Rxfp2 Rxfp3 Rxra Rxrb Rxylt1 Rybp Ryk Ryr1 Ryr2 S100a1 S100a10 S100a11 S100a13 S100a14 S100a16
S100a2 S100a3 S100a4 S100a5 S100a6 S100pbp S1pr1 S1pr2 Saal1 Sac3d1 Sack1d Sack1f Sack1g Sack1h Sacm1l Sacs Sae1 Safb Safb2 Sall2 Sall3 Sall4 Samd1 Samd10 Samd11
Samd12 Samd13 Samd14 Samd15 Samd4 Samd5 Samd8 Samd9l Samhd1 Samm50 Samsn1 Samtor Sanbr Sap25 Sap30 Sap30bp Sap30l Sapcd1 Sapcd2 Sar1a Sar1b Saraf Sardh Sarm1 Sarnp
Sars1 Sars2 Sart1 Sart3 Sash1 Sash3 Sass6 Sat1 Sat2 Satb1 Satb2 Sav1 Saxo2 Saxo5 Saxo6 Saysd1 Sbds Sbf1 Sbf2 Sbk1 Sbk2 Sbno1 Sbno2 Sc5d Scaf1
Scaf11 Scaf4 Scaf8 Scai Scamp1 Scamp2 Scamp3 Scamp4 Scamp5 Scand1 Scap Scara3 Scara5 Scarb1 Scarb2 Scarf2 Sccpdh Scd1 Scd2 Scfd1 Scfd2 Scg2 Scg3 Scg5 Scgb1c1
Schip1 Sclt1 Scly Scmh1 Scml2 Scml4 Scn1a Scn2a Scn3a Scn3b Scn4b Scn8a Scn9a Scnm1 Scnn1a Scnn1b Scnn1g Sco1 Sco2 Scoc Scp2 Scpep1 Scrib Scrn2 Scrn3
Scrt1 Sct Scube1 Scube3 Scyl2 Scyl3 Sdad1 Sdc1 Sdc2 Sdc4 Sdcbp Sdccag8 Sde2 Sdf2 Sdf2l1 Sdf4 Sdha Sdhaf2 Sdhaf3 Sdhaf4 Sdhb Sdhc Sdhd Sdk1 Sdk2
Sdr39u1 Sdr42e1 Sec11a Sec11c Sec13 Sec14l1 Sec14l2 Sec14l4 Sec14l5 Sec16a Sec22a Sec22b Sec22c Sec23a Sec23b Sec23ip Sec24a Sec24c Sec24d Sec31a Sec31b Sec61a1 Sec61a2 Sec61b Sec61g
Sec62 Sec63 Secisbp2 Secisbp2l Sectm1a Sectm1b Sel1l Sel1l3 Selenbp1 Selenbp2 Selenof Selenoh Selenoi Selenok Selenom Selenon Selenoo Selenop Selenos Selenot Selenow Sell Selp Selplg Sem1
Sema3a Sema3b Sema3c Sema3d Sema3e Sema3f Sema3g Sema4a Sema4b Sema4d Sema4f Sema4g Sema5a Sema5b Sema6a Sema6b Sema6d Sema7a Senp1 Senp2 Senp3 Senp5 Senp6 Senp7 Senp8
Sephs1 Sephs2 Sepsecs Septin1 Septin10 Septin11 Septin2 Septin3 Septin5 Septin6 Septin7 Septin8 Septin9 Serac1 Serbp1 Serf1 Serf2 Sergef Serhl Serinc1 Serinc2 Serinc3 Serinc4 Serinc5 Serp1
Serp2 Serpina3g Serpinb1a Serpinb1b Serpinb5 Serpinb6a Serpinb6c Serpinb9 Serpinb9d Serpine1 Serpine2 Serpinf1 Serping1 Serpini1 Sertad1 Sertad2 Sertad3 Sertad4 Sertm1 Sesn1 Sesn2 Sesn3 Sestd1 Set Setbp1
Setd1a Setd1b Setd2 Setd3 Setd5 Setd6 Setd7 Setdb2 Setmar Setx Sez6l Sez6l2 Sf1 Sf3a1 Sf3a2 Sf3a3 Sf3b1 Sf3b2 Sf3b3 Sf3b4 Sf3b6 Sfi1 Sfmbt1 Sfmbt2 Sfpq
Sfr1 Sfrp1 Sfrp2 Sfrp4 Sfrp5 Sfswap Sft2d1 Sft2d2 Sftpb Sfxn1 Sfxn2 Sfxn3 Sfxn4 Sfxn5 Sgca Sgcd Sgce Sgf29 Sgip1 Sgk1 Sgk3 Sgms1 Sgms2 Sgo1 Sgo2
